Taf5 (TATA-box binding protein associated factor 5)
Mus musculus, RegNetwork

Targets (20):
- Atxn7l3 (ataxin 7-like 3)
- Eny2 (ENY2 transcription and export complex 2 subunit)
- Kat2a (K(lysine) acetyltransferase 2A)
- Mafb (MAF bZIP transcription factor B)
- Sap130 (Sin3A associated protein 130)
- Sgf29 (SAGA complex associated factor 29)
- Tada1 (transcriptional adaptor 1)
- Tada2b (transcriptional adaptor 2B)
- Taf1 (TATA-box binding protein associated factor 1)
- Taf2 (TATA-box binding protein associated factor 2)
- Taf3 (TATA-box binding protein associated factor 3)
- Taf4 (TATA-box binding protein associated factor 4)
- Taf6 (TATA-box binding protein associated factor 6)
- Taf7 (TATA-box binding protein associated factor 7)
- Taf7l (TATA-box binding protein associated factor 7 like)
- Taf8 (TATA-box binding protein associated factor 8)
- Taf9 (TATA-box binding protein associated factor 9)
- Taf9b (TATA-box binding protein associated factor 9B)
- Tbp (TATA box binding protein)
- Usp22 (ubiquitin specific peptidase 22)
